Organism: Homo sapiens
Source: Probes & Drugs

Targets (16):
- GABRB1 (gamma-aminobutyric acid type A receptor subunit beta1): biochemical pActivity 5.24
- GABRE (gamma-aminobutyric acid type A receptor subunit epsilon): biochemical pActivity 5.24
- GABRA2 (gamma-aminobutyric acid type A receptor subunit alpha2): biochemical pActivity 5.24
- GABRA4 (gamma-aminobutyric acid type A receptor subunit alpha4): biochemical pActivity 5.24
- GABRQ (gamma-aminobutyric acid type A receptor subunit theta): biochemical pActivity 5.24
- GABRP (gamma-aminobutyric acid type A receptor subunit pi): biochemical pActivity 5.24
- GABRG1 (gamma-aminobutyric acid type A receptor subunit gamma1): biochemical pActivity 5.24
- GABRA1 (gamma-aminobutyric acid type A receptor subunit alpha1): biochemical pActivity 5.24
- GABRA5 (gamma-aminobutyric acid type A receptor subunit alpha5): biochemical pActivity 5.24
- GABRB3 (gamma-aminobutyric acid type A receptor subunit beta3): biochemical pActivity 5.24
- GABRA3 (gamma-aminobutyric acid type A receptor subunit alpha3): biochemical pActivity 5.24
- GABRA6 (gamma-aminobutyric acid type A receptor subunit alpha6): biochemical pActivity 5.24
- GABRG2 (gamma-aminobutyric acid type A receptor subunit gamma2): biochemical pActivity 5.24
- GABRG3 (gamma-aminobutyric acid type A receptor subunit gamma3): biochemical pActivity 5.24
- GABRB2 (gamma-aminobutyric acid type A receptor subunit beta2): biochemical pActivity 5.24
- GABRD (gamma-aminobutyric acid type A receptor subunit delta): biochemical pActivity 5.24

Compound: PD182196
